Organism: Homo sapiens
Source: DSigDB
Evidence: ChEMBL activity

Targets (7):
- GSK3B (glycogen synthase kinase 3 beta)
- MET (MET proto-oncogene, receptor tyrosine kinase)
- EGFR (epidermal growth factor receptor)
- JAK2 (Janus kinase 2)
- ABL1 (ABL proto-oncogene 1, non-receptor tyrosine kinase)
- FCGR1A (Fc gamma receptor Ia)
- AKT1 (AKT serine/threonine kinase 1)

Compound: UNII-J8AY0Z4CBP
